Drug targets in DrugBank (Homo sapiens), drug, status and target genes

Formycin (experimental): MTAP
Silver (approved): MTF1, ALB, CP, A2M
LY249543 (experimental): MTHFD1
LY374571 (experimental): MTHFD1
Melatonin (approved, nutraceutical): MTNR1A, CALR, MTNR1B, ASMT, RORB, CALM1, EPX, MPO, NQO2, ESR1
N-[2-(2-iodo-5-methoxy-1H-indol-3-yl)ethyl]acetamide (experimental): MTNR1A, MTNR1B, NQO2
N-acetylserotonin (experimental): MTNR1A, SPR
Piromelatine (status not stated): MTNR1A, HTR1A, HTR1D
Ramelteon (approved): MTNR1A, MTNR1B
TIK-301 (status not stated): MTNR1A
Tasimelteon (approved): MTNR1A, MTNR1B
AZD-8055 (status not stated): MTOR
Everolimus (approved): MTOR
GDC-0349 (status not stated): MTOR
ME-344 (status not stated): MTOR, MAPKAP1
Novolimus (status not stated): MTOR
OSI-027 (status not stated): MTOR
Onatasertib (status not stated): MTOR
Ridaforolimus (status not stated): MTOR
Sapanisertib (status not stated): MTOR
Sirolimus (approved): MTOR
Temsirolimus (approved): MTOR
Vistusertib (status not stated): MTOR, MAPKAP1
Zotarolimus (status not stated): MTOR
Mecobalamin (approved): MTR
Thimerosal (approved): MTR, SLC7A11, FXYD2
Dirlotapide (status not stated): MTTP
Granotapide (status not stated): MTTP
Implitapide (status not stated): MTTP
Lomitapide (approved): MTTP
SLx-4090 (status not stated): MTTP
Usistapide (status not stated): MTTP
ASI402 (status not stated): MUC1
Oregovomab (status not stated): MUC16
Farnesyl thiopyrophosphate (experimental): MVK, GGPS1
G4460 (status not stated): MYB
Aficamten (status not stated): MYBPC3
Omecamtiv Mecarbil (status not stated): MYBPC3
(3aS)-3a-hydroxy-1-phenyl-1,2,3,3a-tetrahydro-4H-pyrrolo[2,3-b]quinolin-4-one (experimental): MYH14
(3aS)-3a-hydroxy-5-methyl-1-phenyl-1,2,3,3a-tetrahydro-4H-pyrrolo[2,3-b]quinolin-4-one (experimental): MYH14
